Organism: Homo sapiens
Source: Harmonizome dataset WikiPathways Pathways 2024
Set type: pathway
Association: protein-pathway associations from curated pathways
Measurement: association by literature curation

Genes (16):
- SOS1 (SOS Ras/Rac guanine nucleotide exchange factor 1)
- SHC1 (SHC adaptor protein 1)
- GAREM2 (GRB2 associated regulator of MAPK1 subtype 2)
- MAP2K2 (mitogen-activated protein kinase kinase 2)
- JUN (Jun proto-oncogene, AP-1 transcription factor subunit)
- ALK (ALK receptor tyrosine kinase)
- BRAF (B-Raf proto-oncogene, serine/threonine kinase)
- MAPK3 (mitogen-activated protein kinase 3)
- ELK1 (ETS transcription factor ELK1)
- KSR1 (kinase suppressor of ras 1)
- FOS (Fos proto-oncogene, AP-1 transcription factor subunit)
- KRAS (KRas proto-oncogene, GTPase)
- MYC (MYC proto-oncogene, bHLH transcription factor)
- RAF1 (Raf-1 proto-oncogene, serine/threonine kinase)
- SOS2 (SOS Ras/Rho guanine nucleotide exchange factor 2)
- MAP2K1 (mitogen-activated protein kinase kinase 1)

Set: MAPK pathway in congenital thyroid cancer
Link: https://www.wikipathways.org/pathways/WP4928.html
